GO term: ubiquitin-like modifier activating enzyme activity
Species: Saccharomyces cerevisiae S288C
Database: Gene Ontology annotations
Description: Catalysis of the activation of small proteins, such as ubiquitin or ubiquitin-like proteins, through the formation of an ATP-dependent high-energy thiolester bond.
Identifier: GO:0008641
Parent terms: is a ligase activity, forming carbon-sulfur bonds; is a catalytic activity, acting on a protein; is a ATP-dependent activity
Child terms with annotated genes: ubiquitin activating enzyme activity (1); Atg12 activating enzyme activity (1); Atg8 activating enzyme activity (1); NEDD8 activating enzyme activity (2); SUMO activating enzyme activity (2); URM1 activating enzyme activity (1)
Aspect: molecular function
Evidence codes: IEA electronic annotation

Genes annotated directly: enables, IEA (9):
- UBA3 (NEDD8-activating protein UBA3)
- AOS1 (E1 ubiquitin-activating protein AOS1)
- UBA4 (Uba4p)
- ULA1 (Ula1p)
- UBA1 (E1 ubiquitin-activating protein UBA1)
- ATG7 (Atg7p)
- UBA2 (E1 ubiquitin-activating protein UBA2)
- TCD1 (tRNA threonylcarbamoyladenosine dehydratase)
- TCD2 (tRNA threonylcarbamoyladenosine dehydratase)
